Organism: Homo sapiens
Source: Gene Ontology annotations
Aspect: molecular function
Evidence codes: IEA electronic annotation; IPI physical interaction

Genes annotated directly (3):
- CRADD: enables, IPI with RIPK1 PMID:9044836; IEA
- RIPK1 (receptor interacting serine/threonine kinase 1): enables, IPI with TRADD PMID:8612133; IPI with CRADD PMID:9044836
- TRADD: enables, IPI with RIPK1 PMID:8612133

Further genes annotated to more specific terms (6):
BAX, BCL2, BCL2L1, IRGM, MCL1, RACK1

GO term: death domain binding
Binding to a death domain of a protein. The death domain (DD) is a homotypic protein interaction module composed of a bundle of six alpha-helices. DD bind each other forming oligomers. Some DD-containing proteins are involved in the regulation of apoptosis and inflammation through their activation of caspases and NF-kappaB.
Identifier: GO:0070513
Parent terms: is a protein domain specific binding
Child terms with annotated genes: BH3 domain binding (6)
